Organism: Homo sapiens
Source: Harmonizome dataset HMDB Metabolites of Enzymes
Set type: metabolite
Association: protein-metabolite associations by manual literature curation
Measurement: association by literature curation

Genes (77):
- ATP8A2 (ATPase phospholipid transporting 8A2)
- PLA2G12B (phospholipase A2 group XIIB)
- PNPLA6 (patatin like domain 6, lysophospholipase)
- PLA2G2D (phospholipase A2 group IID)
- PTDSS1 (phosphatidylserine synthase 1)
- APOA5 (apolipoprotein A5)
- MOGAT2 (monoacylglycerol O-acyltransferase 2)
- PITPNM2 (phosphatidylinositol transfer protein membrane associated 2)
- PLD4 (phospholipase D family member 4)
- PEBP1 (phosphatidylethanolamine binding protein 1)
- PLD2 (phospholipase D2)
- PLD6 (phospholipase D family member 6)
- PLCD3 (phospholipase C delta 3)
- SGMS2 (sphingomyelin synthase 2)
- PLTP (phospholipid transfer protein)
- PLA2G15 (phospholipase A2 group XV)
- ABCB4 (ATP binding cassette subfamily B member 4)
- PLSCR4 (phospholipid scramblase 4)
- PLA2G3 (phospholipase A2 group III)
- PITPNA (phosphatidylinositol transfer protein alpha)
- PLA2G4F (phospholipase A2 group IVF)
- ATP10D (ATPase phospholipid transporting 10D (putative))
- ATP10A (ATPase phospholipid transporting 10A (putative))
- PLSCR3 (phospholipid scramblase 3)
- CLC (Charcot-Leyden crystal galectin)
- PEBP4 (phosphatidylethanolamine binding protein 4)
- SGMS1 (sphingomyelin synthase 1)
- PLA2G4D (phospholipase A2 group IVD)
- ATP8B1 (ATPase phospholipid transporting 8B1)
- PLA2G4C (phospholipase A2 group IVC)
- PLD1 (phospholipase D1)
- PCYT1B (phosphate cytidylyltransferase 1B, choline)
- PLA2G6 (phospholipase A2 group VI)
- PLA2G12A (phospholipase A2 group XIIA)
- ATP11B (ATPase phospholipid transporting 11B (putative))
- CHKA (choline kinase alpha)
- PLSCR5 (phospholipid scramblase family member 5)
- PITPNB (phosphatidylinositol transfer protein beta)
- LPCAT3 (lysophosphatidylcholine acyltransferase 3)
- PLA2G1B (phospholipase A2 group IB)
- ATP8A1 (ATPase phospholipid transporting 8A1)
- PLA2G2F (phospholipase A2 group IIF)
- ATP10B (ATPase phospholipid transporting 10B (putative))
- PLA2G2E (phospholipase A2 group IIE)
- CHPT1 (choline phosphotransferase 1)
- PLA2G4E (phospholipase A2 group IVE)
- PLA2G10 (phospholipase A2 group X)
- LYPLA1 (lysophospholipase 1)
- PLSCR2 (phospholipid scramblase 2)
- PCYT1A (phosphate cytidylyltransferase 1A, choline)
- PITPNM1 (phosphatidylinositol transfer protein membrane associated 1)
- ATP8B4 (ATPase phospholipid transporting 8B4 (putative))
- PLB1 (phospholipase B1)
- ATP9A (ATPase phospholipid transporting 9A)
- LPCAT1 (lysophosphatidylcholine acyltransferase 1)
- PLA2G5 (phospholipase A2 group V)
- PLA2G2A (phospholipase A2 group IIA)
- PEMT (phosphatidylethanolamine N-methyltransferase)
- LRAT (lecithin retinol acyltransferase)
- LCAT (lecithin-cholesterol acyltransferase)
- PITPNM3 (PITPNM family member 3)
- PLA2G2C (phospholipase A2 group IIC)
- PLA2G4B (phospholipase A2 group IVB)
- ATP8B2 (ATPase phospholipid transporting 8B2)
- ATP11C (ATPase phospholipid transporting 11C (ATP11C blood group))
- SCGB1A1 (secretoglobin family 1A member 1)
- PLSCR1 (phospholipid scramblase 1)
- PLA2G4A (phospholipase A2 group IVA)
- ATP11A (ATPase phospholipid transporting 11A)
- LPCAT2 (lysophosphatidylcholine acyltransferase 2)
- ATP8B3 (ATPase phospholipid transporting 8B3)
- PLD3 (phospholipase D family member 3)
- LYPLA2 (lysophospholipase 2)
- ARFGAP1 (ARF GTPase activating protein 1)
- BDH1 (3-hydroxybutyrate dehydrogenase 1)
- PCTP (phosphatidylcholine transfer protein)
- CEPT1 (choline/ethanolamine phosphotransferase 1)

Set: PC(22:5(7Z,10Z,13Z,16Z,19Z)/20:4(5Z,8Z,11Z,14Z))
Link: http://www.hmdb.ca/metabolites/HMDB08706
